Set: PMC4814107-pgen.1005955.s008.xls-sheet1-S1 File Differentially Expressed Genes Between A549-MKK7-116Lys Cells And A549-MKK7-116Glu Cells MAP2K7
Species: Homo sapiens
Database: Enrichr library Rummagene kinases
Study: PMC4814107
Set type: gene sets mined from supplementary tables of open-access papers
Resource: https://rummagene.com/

Genes (173):
FGFBP1, KDM3A, ITGAD, MEGF8, LPIN1, IFRD1, CEP76, REEP2, EMILIN2, TRIM2, POLE2, H6PD, SBK2, SQLE, HMGCR, IGSF10, SAA2, USP16, LMO4, LDLRAD2, BACH1, DDIT3, RAD51AP1, EXTL2, VWA1,
LOXL2, CACNA2D3, ZNF639, AGRN, UNC13A, PPP4R2, WNK2, LRIG3, CEBPG, KLHL8, STAMBPL1, TCIM, SPRTN, CRB2, GMFB, SPRED1, NIPSNAP3A, SAA1, CLK1, STAC, GPRC5B, PLEC, COL7A1, GRIN2D, HELZ2,
UBA7, GAREM2, ALX4, NOC3L, KRT4, FHIP2A, CPZ, INTS1, FRRS1, SESN2, COL4A2, CTF1, PWP1, IQCJ-SCHIP1, CDC42BPA, RNPEPL1, NAPB, ACAD11, FBXO3, ENTPD2, TSPAN8, TAGLN, ETV5, CAV1, MYZAP,
MSMO1, SLC29A4, TMEM87A, SLC22A15, NEK7, LMBRD1, CCDC80, SPEG, CGRRF1, SMTN, FAM91A1, GRPEL2, NIPSNAP2, SLC25A30, MED12, NGDN, NFIL3, YPEL2, GPATCH2, MBD5, CCDC73, USP37, TFPI, DCLRE1A, SPNS3,
BCL10, HES7, WFS1, ACSL1, COPS4, RHOT1, MUC1, CWC27, HSPG2, INSIG1, NIPSNAP3B, AK4, SLC25A36, RAB31, BCL9L, RCOR2, DYSF, NEO1, DSCC1, PARP10, VEPH1, SLC43A2, BDNF, YIPF6, ELN,
SLC4A3, DAGLA, AK4P3, POLR2M, SPOCD1, TFRC, PIGH, EXOC6, NEMP1, MDGA1, KCP, MROH1, PDE4D, ATG5, YEATS4, SEMA6B, CYP51A1, CDH5, KIAA0040, SSC5D, HMGCS1, CHAC1, SELPLG, MCTP2, PTBP2,
MAP2K4, LRFN1, ASNS, SUCLA2, SCHIP1, SLC1A3, RCHY1, STC2, DSE, CADM1, GCOM1, SCAF1, TMEM128, PRKAB2, ANKRD24, PMAIP1, MED16, EFNA5, YPEL5, VLDLR, FIBCD1, TSPAN10, HSD17B7
